Organism: Homo sapiens
Source: Enrichr library Rummagene transcription factors
Set type: gene sets mined from supplementary tables of open-access papers
Resource: https://rummagene.com/

Genes (63):
A1CF BNIP5 CACNA1S CCDC160 CPNE8 CPNE9 CRISPLD1 EDN2 FBN1 GAS2L2 GPR149 GPR75 GPX2 GREM2 HABP2 HOXC9 ID3 IFITM2 IFITM3 IL2RG INSM2 JAK3 MAB21L4 MARCHF11 MATN2
MB MLIP NFKBIA NR1H4 P4HA3 PAQR8 PECAM1 PEX11G PGM5 PIGR PLIN1 POF1B POLR3GL PRSS1 PRSS2 PRSS3 PRSS3P2 RIIAD1 S100A14 SH3BGR SLC13A2 SOX2 SPINK1 ST18 SYNGR3
TBC1D1 TMEM158 TNFAIP3 TNNT1 UGT2B10 UGT2B11 UGT2B15 UGT2B17 UGT2B28 UGT2B4 UGT2B7 UPK3A WNT11

Gene set: PMC9942993-pone.0281645.s002.xlsx-AR As All As lost-ENSEMBL AR
Study: PMC9942993
